microRNA set: regulation of protein binding (GO:0043393)
Species: Homo sapiens
Database: miEAA, GO Annotations indirect mature

microRNAs (333):
hsa-miR-664b-5p, hsa-miR-33b-5p, hsa-miR-512-5p, hsa-miR-3158-5p, hsa-miR-4329, hsa-miR-4755-3p, hsa-miR-4477a, hsa-miR-381-3p, hsa-miR-4725-3p, hsa-miR-6748-5p, hsa-miR-1205, hsa-miR-4271, hsa-miR-3665, hsa-miR-4323, hsa-miR-7-2-3p, hsa-miR-372-3p, hsa-miR-298, hsa-miR-4652-3p, hsa-miR-4708-3p, hsa-miR-877-5p, hsa-miR-218-5p, hsa-miR-766-5p, hsa-miR-4487, hsa-let-7b-5p, hsa-miR-1825,
hsa-miR-1260b, hsa-miR-6827-5p, hsa-miR-206, hsa-miR-1306-5p, hsa-miR-548t-5p, hsa-miR-6814-5p, hsa-miR-593-5p, hsa-miR-509-3-5p, hsa-miR-6791-3p, hsa-miR-301a-3p, hsa-miR-548ah-5p, hsa-miR-8485, hsa-miR-580-5p, hsa-miR-1910-3p, hsa-miR-30c-1-3p, hsa-miR-133a-3p, hsa-miR-4660, hsa-miR-6825-5p, hsa-miR-4476, hsa-miR-148b-3p, hsa-miR-10b-5p, hsa-miR-520e-3p, hsa-miR-6778-5p, hsa-miR-4520-3p, hsa-miR-6810-5p,
hsa-miR-4251, hsa-miR-520a-3p, hsa-miR-656-3p, hsa-miR-4795-3p, hsa-miR-5004-5p, hsa-miR-615-3p, hsa-miR-3175, hsa-miR-1267, hsa-miR-1233-5p, hsa-miR-3680-3p, hsa-miR-744-5p, hsa-miR-3609, hsa-miR-6766-5p, hsa-miR-33a-5p, hsa-miR-7851-3p, hsa-miR-328-3p, hsa-miR-505-5p, hsa-miR-6511a-5p, hsa-miR-16-5p, hsa-miR-526b-3p, hsa-miR-320c, hsa-miR-17-3p, hsa-miR-3925-5p, hsa-miR-4796-3p, hsa-miR-454-3p,
hsa-miR-302d-3p, hsa-miR-3616-5p, hsa-miR-766-3p, hsa-miR-605-3p, hsa-miR-1301-3p, hsa-miR-6741-3p, hsa-miR-3163, hsa-miR-2467-3p, hsa-miR-3939, hsa-miR-302b-3p, hsa-miR-3686, hsa-miR-3943, hsa-miR-874-3p, hsa-miR-4524b-5p, hsa-miR-7106-5p, hsa-miR-302a-3p, hsa-miR-3666, hsa-miR-5699-5p, hsa-let-7e-5p, hsa-miR-6890-3p, hsa-miR-6788-5p, hsa-miR-587, hsa-miR-215-5p, hsa-miR-92a-3p, hsa-miR-4524a-5p,
hsa-miR-575, hsa-miR-10b-3p, hsa-miR-1343-5p, hsa-miR-6818-5p, hsa-miR-4686, hsa-miR-1915-3p, hsa-miR-130b-3p, hsa-miR-6878-5p, hsa-miR-7843-3p, hsa-miR-365a-3p, hsa-miR-4779, hsa-miR-6857-5p, hsa-miR-302c-3p, hsa-miR-6858-5p, hsa-miR-30c-2-3p, hsa-miR-410-3p, hsa-miR-3150a-3p, hsa-miR-6838-5p, hsa-miR-19b-3p, hsa-miR-19a-3p, hsa-miR-4282, hsa-miR-3192-5p, hsa-miR-7856-5p, hsa-miR-573, hsa-miR-3921,
hsa-miR-520c-3p, hsa-miR-520b-3p, hsa-miR-1184, hsa-miR-92a-1-5p, hsa-miR-873-3p, hsa-miR-503-5p, hsa-miR-26b-5p, hsa-miR-4676-5p, hsa-miR-7156-3p, hsa-miR-126-3p, hsa-miR-4257, hsa-miR-106a-5p, hsa-miR-4320, hsa-miR-6829-3p, hsa-miR-6763-5p, hsa-miR-196b-5p, hsa-miR-22-3p, hsa-miR-1202, hsa-miR-9-3p, hsa-miR-3120-3p, hsa-miR-30e-5p, hsa-miR-15a-5p, hsa-miR-6790-3p, hsa-miR-1257, hsa-miR-675-5p,
hsa-miR-9-5p, hsa-miR-137-3p, hsa-miR-3616-3p, hsa-miR-6778-3p, hsa-miR-7-1-3p, hsa-let-7a-5p, hsa-miR-7-5p, hsa-miR-6764-5p, hsa-miR-5680, hsa-miR-1207-3p, hsa-miR-15b-5p, hsa-miR-4483, hsa-miR-2276-3p, hsa-miR-874-5p, hsa-miR-4653-5p, hsa-miR-5189-3p, hsa-miR-5196-5p, hsa-miR-6876-5p, hsa-miR-613, hsa-miR-5006-5p, hsa-miR-6891-3p, hsa-miR-140-5p, hsa-miR-373-3p, hsa-miR-30b-5p, hsa-miR-939-5p,
hsa-miR-6787-3p, hsa-miR-1252-5p, hsa-miR-6840-3p, hsa-miR-5001-3p, hsa-miR-519d-3p, hsa-miR-8089, hsa-miR-3678-3p, hsa-miR-640, hsa-miR-4295, hsa-miR-1293, hsa-miR-548n, hsa-miR-502-3p, hsa-miR-548l, hsa-miR-30c-5p, hsa-miR-6780b-5p, hsa-miR-210-3p, hsa-miR-3622b-3p, hsa-miR-6720-5p, hsa-miR-1273h-3p, hsa-miR-424-5p, hsa-miR-513c-3p, hsa-miR-6765-3p, hsa-miR-24-1-5p, hsa-miR-320a-3p, hsa-miR-6745,
hsa-miR-4778-5p, hsa-miR-106b-5p, hsa-miR-142-5p, hsa-miR-4700-5p, hsa-miR-4471, hsa-miR-6821-3p, hsa-miR-30e-3p, hsa-miR-510-5p, hsa-miR-8085, hsa-miR-138-2-3p, hsa-miR-183-5p, hsa-miR-4429, hsa-miR-3972, hsa-miR-520d-3p, hsa-miR-30d-3p, hsa-miR-4418, hsa-miR-301b-3p, hsa-miR-5590-3p, hsa-miR-100-5p, hsa-miR-3179, hsa-miR-4795-5p, hsa-miR-6731-5p, hsa-miR-106b-3p, hsa-miR-5047, hsa-miR-320b,
hsa-miR-363-5p, hsa-miR-296-5p, hsa-miR-4533, hsa-miR-3606-3p, hsa-miR-942-3p, hsa-miR-4710, hsa-miR-6849-3p, hsa-miR-3150b-3p, hsa-miR-4784, hsa-miR-4726-3p, hsa-miR-1224-5p, hsa-miR-17-5p, hsa-miR-1322, hsa-miR-6516-5p, hsa-miR-370-3p, hsa-miR-30a-3p, hsa-miR-5572, hsa-miR-331-3p, hsa-miR-95-5p, hsa-miR-1-3p, hsa-miR-548az-5p, hsa-miR-302e, hsa-miR-24-2-5p, hsa-miR-4284, hsa-miR-3127-3p,
hsa-miR-127-5p, hsa-miR-657, hsa-miR-4756-3p, hsa-miR-125a-5p, hsa-miR-3622a-3p, hsa-miR-4747-5p, hsa-miR-3149, hsa-miR-192-5p, hsa-miR-10a-5p, hsa-miR-124-3p, hsa-miR-362-3p, hsa-miR-195-5p, hsa-miR-30a-5p, hsa-miR-2276-5p, hsa-miR-148a-3p, hsa-miR-3941, hsa-miR-501-3p, hsa-miR-4463, hsa-miR-8059, hsa-miR-2110, hsa-miR-330-3p, hsa-miR-6761-5p, hsa-miR-4751, hsa-miR-6128, hsa-miR-497-5p,
hsa-miR-6836-3p, hsa-miR-4790-3p, hsa-miR-4260, hsa-miR-4733-5p, hsa-miR-1224-3p, hsa-miR-20b-5p, hsa-miR-619-3p, hsa-miR-423-3p, hsa-miR-361-3p, hsa-miR-135b-3p, hsa-miR-130a-3p, hsa-miR-1304-3p, hsa-miR-20a-5p, hsa-miR-6072, hsa-miR-216b-3p, hsa-miR-450a-2-3p, hsa-miR-484, hsa-miR-6856-3p, hsa-miR-6756-5p, hsa-miR-4482-3p, hsa-miR-4689, hsa-miR-132-3p, hsa-miR-7855-5p, hsa-miR-152-3p, hsa-miR-190a-3p,
hsa-miR-3714, hsa-miR-6783-5p, hsa-miR-8071, hsa-miR-155-5p, hsa-miR-6512-3p, hsa-miR-513a-3p, hsa-miR-765, hsa-miR-31-3p, hsa-let-7c-5p, hsa-miR-4667-5p, hsa-miR-129-1-3p, hsa-miR-509-5p, hsa-miR-3140-3p, hsa-miR-367-5p, hsa-miR-93-5p, hsa-miR-186-5p, hsa-miR-320d, hsa-miR-603, hsa-miR-6503-5p, hsa-miR-205-3p, hsa-miR-30d-5p, hsa-miR-329-3p, hsa-miR-646, hsa-miR-6893-3p, hsa-miR-29b-3p,
hsa-miR-3154, hsa-miR-126-5p, hsa-miR-3065-5p, hsa-miR-3138, hsa-miR-548c-3p, hsa-miR-6756-3p, hsa-miR-4536-5p, hsa-miR-4527
